Gene list: TG(14:1(9Z)/20:2n6/22:2(13Z,16Z))
Species: Homo sapiens
Database: Harmonizome dataset HMDB Metabolites of Enzymes
Link: http://www.hmdb.ca/metabolites/HMDB48128
Set type: metabolite
Association: protein-metabolite associations by manual literature curation
Measurement: association by literature curation

Genes (34):
PNPLA4, CETP, LIPC, CPT1B, APOA1, MOGAT3, PNLIPRP1, DGAT1, LIPA, CPT2, MOGAT1, PNLIPRP2, MTTP, LPL, LIPE, SLC27A1, P4HB, MGLL, MOGAT2, APOA4, CPT1A, CEL, DGAT2, CES1, APOC3,
LIPF, LIPG, APOA5, PLB1, APOE, PNLIP, CD36, PNPLA3, APOB
